GO term: N-acetylglucosamine transmembrane transporter activity
Species: Candida tropicalis MYA-3404
Database: Gene Ontology annotations
Description: Enables the transfer of N-acetylglucosamine from one side of a membrane to the other. The D isomer of N-acetylglucosamine is a common structural unit of glycoproteins in plants, bacteria and animals; it is often the terminal sugar of an oligosaccharide group of a glycoprotein.
Identifier: GO:0015572
Synonyms: D-GlcNAc transmembrane transporter activity; N-acetyl-D-glucosamine transmembrane transporter activity; N-acetylchitosamine transmembrane transporter activity
Parent terms: is a carbohydrate derivative transmembrane transporter activity
Aspect: molecular function
Evidence codes: IEA electronic annotation

Genes annotated directly (1):
- NGT1 (Ngt1p): enables, IEA
